Gene list: ocular cancer
Species: Homo sapiens
Database: Harmonizome dataset DISEASES Text-mining Gene-Disease Association Evidence Scores
Description: A sensory system cancer located_in the eye that is characterized by uncontrolled cellular proliferation in the eye. (Human Disease Ontology, DOID_2174)
Set type: disease
Association: gene-disease associations from automated text-mining of biomedical literature
Measurement: association by text-mining

Genes (722):
RB1, CDK4, CDK2, CCND1, TP53, CDKN2A, CDKN1A, CDK6, E2F4, RBL2, CDKN1B, E2F3, ESD, E2F1, CCND3, MDM2, CDK1, TICAM2, PCNA, CCND2, E2F5, RBBP4, AKT1, MYBL2, CDC25A,
TGFB1, ID2, HRAS, HDAC1, FOS, AK6, RCC1, SKP2, CASP3, JUN, MYC, MYOD1, PARP1, CCNB1, BAX, BDP1, H3-3B, H3-3A, H3-7, CDK7, HDAC9, SMARCA4, CDK9, PTPA, KDM5A,
ESCO2, CDKN2C, ENO2, E2F6, CCNE1, CDKN2D, CIB1, PSMD10, SAG, ESR1, SMARCA2, ARID4A, MYCN, CCNA2, DHFR, GTF2B, PTEN, CHKA, CDKN1C, EGFR, KIF14, PPP1CA, LGALS4, MYOG, MCM7,
HBP1, VSX2, RBP3, CHEK1, E2F7, CDC6, EP400, RFC5, BIRC5, AHR, CDK5, DEK, RFC3, GLB1, TRRAP, CCNE2, ATM, RFC4, TEN1, RBAK, MDM4, MTOR, SUV39H1, DNMT1, ZHX2,
H4C5, H4C9, H4C15, H4C3, H4C11, H4C8, H4C1, H4C6, H4C4, GABPB1, H4C12, H4C2, H4C14, RPS6KB1, H4C13, H4C16, ERBB2, MAPK3, BCL2L1, RBL1, KRAS, LIN9, E2F8, SMYD2, TRIP11,
CCNH, SRC, PPARG, RFC1, YY1, CRYAA, LIN54, AR, GSTA3, KIF13A, DDX1, GSTA2, GSTA4, RBBP9, RPL34, GSTA1, SPHAR, RBBP6, CDH1, GSK3B, CDKN2B, BRCA1, DGKZ, TBP, IGF1,
LIN52, MKI67, NRAS, PRDM2, UHRF1, FGF2, XPO1, NGF, TCF3, TERT, LMNA, PHB1, SP1, CDC25C, CRX, PIK3R3, GADD45A, CCNDBP1, ID1, MORF4, RFC2, BRCA2, NCAPD3, USP4, CCNT2,
MCM2, CDH11, KAT2B, SAP30, CASP8, ERBB3, TFDP1, THOC1, H2AX, SYP, BCL2, MRFAP1, GRWD1, PRKN, WT1, HSPA8, CDT1, TNS1, TAF8, SNW1, KDM6A, DNTT, DNMT3B, EIF4EBP1, ZNF266,
SMARCB1, CR1, PPP2CA, TYMS, FGF1, MYB, ECT2, STAT3, AURKB, ANXA5, CD34, CSN1S1, PAX6, BANF1, NDN, INSM1, ANP32A, SMARCA1, SMYD1, RHO, CCNC, CREBBP, CSNK2A1, HSP90AA1, OR2AG1,
HDAC2, EPCAM, CUL7, RBBP8, UBTF, SERPINB2, MYF5, CASP9, PPM1D, ATF7, IL6, IL3, UBR4, LIN37, BMI1, XIAP, MECOM, APAF1, CREB1, ACTB, DDX47, RB1CC1, ABCG2, RECQL4, NUFIP1,
HDAC3, CTCF, MYCL, KLHL26, PIERCE1, SMYD5, FBXL16, PRB1, TGFB2, HIF1A, EFNA5, MED4, MYH10, MEN1, ODC1, TRIM24, NOTCH1, BBOX1, SYK, CCNG1, PTGS2, NF1, FASN, PPP5C, CUL1,
SIN3B, PGR, E4F1, PPP1R26, FBXW8, PPP2CB, NRL, PPP6C, MIB1, ZNF226, UBE3A, BCL2L11, ACTG1, LIMD1, PLK1, KPNA7, SERTAD1, EZH2, TFDP2, PPP1CB, BCOR, VEGFA, PPP3CC, CEP350, PPP3CB,
CEBPD, FNBP1, GFAP, PPP1CC, RUNX2, C17orf75, PCDHA2, MCM6, PPP3CA, PPEF1, ZNF354A, SMYD3, CEBPB, INS, PRMT5, MAPK9, CUL2, ZNF222, IL2, CALM3, CDC20, STAT1, CALM2, CDCA4, CALM1,
CD44, PTER, VDR, MAPK14, KIF20A, RNF175, ZER1, RAC3, APC, NUCLEOLIN, ZBTB5, IGFBP7, RAC1, PDE6G, FKBP1A, MAP2, SMAD2, FASLG, SKP1, ORC2, IFNA1, RHAG, MIR17, RASSF1, HELLS,
MAPK8, NGFR, GTF2I, MCM3, ANAPC2, CASP7, MMP2, IGF1R, MYEF2, PCDH8, ABCF3, RLBP1, CDC37, DISP2, RPS6, RET, HMGA1, TEP1, SNAPC1, ITGAM, TOP1, MLANA, SMARCC1, TFDP3, RACGAP1,
CDC45, CTCFL, LRIG2, VPS39, FHDC1, CDKN2AIP, CENPF, KDM5B, PPP4C, B3GAT1, RACK1, PLXNB2, IRS1, MNX1, SIRT1, CDH13, FRK, TIAM1, MITF, YIPF1, DISP3, LTF, PDGFB, TP53RK, MRTFA,
CD99, COX5A, FOXM1, PRC1, ID3, RBPJ, DYRK1A, SLC4A1AP, FNBP4, JUND, DRAM1, ANK1, EVPL, PCGF2, NFX1, KATNA1, KRTAP1-1, KRTAP1-3, MYBL1, SMPD3, PPP1R1C, GMNN, NUMA1, EGR1, AIFM1,
GRAP2, CSN2, CSF1R, RARB, SMAD7, SSBP3, GADD45G, CDKN3, CDH2, BMP2, ELK1, MMP9, H3C14, H3C13, H3C15, FGF7, IGF2, SPI1, RPA2, BCL3, E2F2, GDI2, SMC1B, NCAM1, FN1,
MET, ATF2, IVL, GTF2F1, UCP1, FHIT, ELF1, FOXK1, PTCH1, KLF10, ANP32D, BAP1, CIITA, NANOG, DIAPH1, RNF123, IL10, BRWD1, RPL39, TP73, C19orf48P, CDX1, CNST, FOXP2, LMO2,
FRS2, RNF40, GNAQ, RXRA, H2BC26, MAX, DLG2, H2BC18, CDC27, TOB1, CAST, C1QBP, DNAH8, H2BC5, H2BC9, H2BC1, BHLHE23, ZFPM1, GTF3C1, RPL39L, CDC25B, FGFR3, ZNF501, ZNF763, ZNF629,
ZNF569, CGRRF1, ABCE1, CCNT1, SMAD3, TRIM15, TNF, FBXW7, VHL, H2BC7, H2BC4, PAX2, DNAJB1, COPS5, TRIM10, BAZ1A, ESR2, RBP1, REXO4, DCAF7, PURB, ZNF44, TSC22D3, MAP4, CDK18,
GRID2IP, PIK3CA, NIM1K, ANP32CP, APRT, FGF3, THRB, TGFBR2, BTAF1, IGFBP3, IGF2R, RCN2, CAT, PPP1R9B, RCBTB2, STC1, SLC5A6, BCL6B, CD40LG, ACACB, STAG3, EMD, KDM6B, THY1, DUSP26,
ABCF1, DICER1, NPM1, ABCC4, IKBKG, BRD2, THAP1, ABCC1, CD82, OIP5, CCNA1, CARD17P, RPL11, HDAC7, CRHR1, PSMD14, MIER1, DNMT3A, HSPA4, ARID4B, MPRIP, CDK8, TRIM26, FOXK2, KAT5,
BCL6, PCGF1, NCOR1, USP39, NF2, NUP153, SNIP1, TFAP2B, DISP1, HMGA2, CFAP20, SMAD4, OSM, ID4, OGFR, CDC42, ZBTB7A, HLA-G, SRGAP1, RASSF8, PIDD1, TYR, CRTC1, MAML2, RGMB,
CADM1, ACOT7, THBS2, CP, GREM2, CNTFR, CEACAM1, IFNA2, PTPRK, ERAS, IFITM2, CSPG4, AGO2, SPARC, KIT, S100A1, CD22, IGHV4-34, GPR15, MAGEA4, TARDBP, MAGEC1, THBS1, FOLR2, ACP3,
PRAME, CXCR5, SMUG1, MAGEA1, PDPN, DPYSL5, S100A6, FOLR1, PLAU, PIK3CG, IGHV3-9, DRD2, BCL10, PIGG, PER2, CD7, MMUT, ECHS1, CD68, PER1, CD4, MAGEA3, LYVE1, CXCL13, IRF4,
IGH, CD1C, STK11, GNA11, CCR1, MMP3, AZU1, FSCN1, PAX5, CD163, CD5, TRAC, TP63, S100B, AURKA, KPNA2, BHLHE40, TOPBP1, OTX2, CD19, ABCB1, ASS1, ATAD3A, S100A9, CXCR4,
MRAP, CD69, PDGFRA, MPO, TLR9, TFF2, PVALB, MLX, OPRL1, HLA-C, ZNF135, ASPN, NDP, CTSD, TFF1, BPIFA1, PIM2, TFF3, PER3, CXCL12, MMD, CD2, NDUFS3, LCK, ABCC2,
LYZ, SOD2, PRL, SCN10A, ARHGAP32, F8, KRT18, MSH2, CHGA, XPA, MAOA, FGD1, MLH1, ITGA4, SRY, NME4, NME3, MUC5B, TSC2, FGFR2, CALCA, IFNB1
